GO term: fast, calcium ion-dependent exocytosis of neurotransmitter
Species: Rattus norvegicus
Database: Gene Ontology annotations
Description: The fast, initial phase of calcium ion-induced neurotransmitter release, via exocytosis, into the synaptic cleft. This depends on low affinity calcium sensors and typically begins a fraction of a millisecond after Ca2+ influx, and decays rapidly (1-10ms) with a decay constant of around 5-10ms. The underlying molecular mechanisms of this process are distinct from those of the later, slow phase of release.
Identifier: GO:0098746
Synonyms: synchronous, calcium ion-dependent exocytosis of neurotransmitter
Parent terms: is a calcium ion-regulated exocytosis of neurotransmitter
Aspect: biological process
Evidence codes: IEA electronic annotation; ISO sequence orthology; ISS sequence or structural similarity

Genes annotated directly (1):
- Syt1 (synaptotagmin 1): involved in, ISS (occurs in hippocampal neuron); ISS (occurs in hippocampal pyramidal neuron); IEA; ISO
